Phenotype: Reduced coagulation factor V activity
Species: Homo sapiens
Database: Human Phenotype Ontology gene annotations
Description: Decreased activity of coagulation factor V.
Identifier: HP:0003225
Synonyms: Reduced factor V activity
Parent terms: is a Abnormal coagulation factor V activity

Genes with this phenotype in their diseases (4):
- F5 (coagulation factor V): congenital factor V deficiency (OMIM:227400)
- LMAN1 (lectin, mannose binding 1): factor V and factor VIII, combined deficiency of, type 1 (OMIM:227300); Combined deficiency of factor V and factor VIII (ORPHA:35909, very frequent)
- MCFD2 (multiple coagulation factor deficiency 2, ER cargo receptor complex subunit): factor 5 and Factor VIII, combined deficiency of, 2 (OMIM:613625); Combined deficiency of factor V and factor VIII (ORPHA:35909, very frequent)
- SLC37A4 (solute carrier family 37 member 4): congenital disorder of glycosylation, type IIw (OMIM:619525, 7/8)
